# cAMP binding

Organism: Xenopus tropicalis
Source: Gene Ontology annotations
Aspect: molecular function
Evidence codes: IBA biological aspect of ancestor; IEA electronic annotation

Binding to cAMP, the nucleotide cyclic AMP (adenosine 3',5'-cyclophosphate).

Genes annotated directly (1):
- gpr157 (G protein-coupled receptor 157): enables, IEA

Genes annotated directly: enables, IBA (7):
cnbd2 popdc2 popdc3 prkar1a prkar1b prkar2a prkar2b

Identifier: GO:0030552
Synonyms: 3',5' cAMP binding; 3',5'-cAMP binding; adenosine 3',5'-cyclophosphate binding; cyclic AMP binding
Parent terms: is a cyclic nucleotide binding; is a adenyl ribonucleotide binding; is a anion binding
